thioredoxin-disulfide reductase (NADPH) activity
Caenorhabditis elegans, Gene Ontology annotations

Catalysis of the reaction: thioredoxin-dithiol + NADP+ = thioredoxin-disulfide + H+ + NADPH.

Identifier: GO:0004791
Synonyms: NADPH:oxidized thioredoxin oxidoreductase activity; thioredoxin reductase (NADPH) activity; thioredoxin-disulfide reductase (NADP) activity
Parent terms: is a antioxidant activity; is a protein-disulfide reductase [NAD(P)H] activity
Aspect: molecular function
Evidence codes: EXP inferred from experiment; IBA biological aspect of ancestor; IDA direct assay; IEA electronic annotation; ISS sequence or structural similarity

Genes annotated directly (4):
- selt-1.2 (Thioredoxin reductase-like selenoprotein T homolog selt-1.2): enables, IEA; IBA
- trxr-2 (putative glutathione reductase 2): enables, IDA PMID:17661444; IEA; IBA
- trxr-1 (Thioredoxin reductase 1;thioredoxin-disulfide reductase): enables, EXP PMID:21199936; IEA; ISS; IBA
- selt-1.1 (Thioredoxin reductase-like selenoprotein T homolog selt-1.1): enables, IEA; IBA
